Organism: Homo sapiens
Source: Gene Ontology annotations
Aspect: biological process
Evidence codes: IDA direct assay

Genes annotated directly (1):
- GCH1 (GTP cyclohydrolase 1): involved in, IDA PMID:15721862; IDA PMID:2463916; IDA PMID:3753653

Further genes annotated to more specific terms (21):
- ALDH1L1 (aldehyde dehydrogenase 1 family member L1)
- ATIC (5-aminoimidazole-4-carboxamide ribonucleotide formyltransferase/IMP cyclohydrolase)
- DHFR (dihydrofolate reductase)
- DHFR2 (dihydrofolate reductase 2)
- FOLR1 (folate receptor alpha)
- FPGS (folylpolyglutamate synthase)
- MTHFD1 (methylenetetrahydrofolate dehydrogenase, cyclohydrolase and formyltetrahydrofolate synthetase 1)
- MTHFD1L (methylenetetrahydrofolate dehydrogenase (NADP+ dependent) 1 like)
- MTHFD2 (methylenetetrahydrofolate dehydrogenase (NADP+ dependent) 2, methenyltetrahydrofolate cyclohydrolase)
- MTHFD2L (methylenetetrahydrofolate dehydrogenase (NADP+ dependent) 2 like)
- MTHFR (methylenetetrahydrofolate reductase)
- MTHFS (methenyltetrahydrofolate synthetase)
- PCBD1 (pterin-4 alpha-carbinolamine dehydratase 1)
- PCBD2 (pterin-4 alpha-carbinolamine dehydratase 2)
- PTS (6-pyruvoyltetrahydropterin synthase)
- QDPR (quinoid dihydropteridine reductase)
- SHMT1 (serine hydroxymethyltransferase 1)
- SHMT2 (serine hydroxymethyltransferase 2)
- SLC46A1 (solute carrier family 46 member 1)
- SPR (sepiapterin reductase)
- TYMS (thymidylate synthetase)

GO term: pteridine-containing compound biosynthetic process
The chemical reactions and pathways resulting in the formation of any compound containing pteridine (pyrazino(2,3-dipyrimidine)), e.g. pteroic acid, xanthopterin and folic acid.
Identifier: GO:0042559
Synonyms: pteridine and derivative biosynthesis; pteridine and derivative biosynthetic process; pteridine-containing compound anabolism; pteridine-containing compound biosynthesis; pteridine-containing compound formation; pteridine-containing compound synthesis
Parent terms: is a biosynthetic process; is a pteridine-containing compound metabolic process
Child terms with annotated genes: tetrahydrobiopterin biosynthetic process (7); folic acid-containing compound biosynthetic process (17)
